# positive regulation of histone deacetylation

Organism: Homo sapiens
Source: Harmonizome dataset GO Biological Process Annotations 2015
Set type: biological process

Any process that activates or increases the frequency, rate or extent of the removal of acetyl groups from histones. (Gene Ontology, GO_0031065)

Genes (12):
- TGFB1 (transforming growth factor beta 1)
- CTBP1 (C-terminal binding protein 1)
- TP53 (tumor protein p53)
- PRKD2 (protein kinase D2)
- SREBF1 (sterol regulatory element binding transcription factor 1)
- BCL6 (BCL6 transcription repressor)
- NCOR1 (nuclear receptor corepressor 1)
- PRKD1 (protein kinase D1)
- VEGFA (vascular endothelial growth factor A)
- NIPBL (NIPBL cohesin loading factor)
- LPIN1 (lipin 1)
- JDP2 (Jun dimerization protein 2)

Link: http://amigo.geneontology.org/amigo/term/GO:0031065
